Organism: Homo sapiens
Source: Enrichr library GTEx Tissues V8 2023
Set type: genes expressed above or below average in a tissue or tissue sample
Resource: https://gtexportal.org/home/

Up-regulated or higher (100):
- C1QA (complement C1q A chain)
- FHOD1 (formin homology 2 domain containing 1)
- CCL24 (C-C motif chemokine ligand 24)
- OR9G4 (olfactory receptor family 9 subfamily G member 4)
- DNASE1L3 (deoxyribonuclease 1L3)
- GSDMD (gasdermin D)
- KAZALD1 (Kazal type serine peptidase inhibitor domain 1)
- CD5L (CD5 molecule like)
- PSTPIP2 (proline-serine-threonine phosphatase interacting protein 2)
- LILRB5 (leukocyte immunoglobulin like receptor B5)
- CRIPTO (cripto, EGF-CFC family member)
- HYAL2 (hyaluronidase 2)
- CR2 (complement C3d receptor 2)
- CD1D (CD1d molecule)
- IL24 (interleukin 24)
- C1QB (complement C1q B chain)
- EPHA8 (EPH receptor A8)
- GDPD2 (glycerophosphodiester phosphodiesterase domain containing 2)
- CD79B (CD79b molecule)
- NLRC3 (NLR family CARD domain containing 3)
- MZB1 (marginal zone B and B1 cell specific protein)
- CXCL6 (C-X-C motif chemokine ligand 6)
- GPR142 (G protein-coupled receptor 142)
- TXK (TXK tyrosine kinase)
- GIMAP1 (GTPase, IMAP family member 1)
- CCL14 (C-C motif chemokine ligand 14)
- NOX5 (NADPH oxidase 5)
- FLI1 (Fli-1 proto-oncogene, ETS transcription factor)
- CNR2 (cannabinoid receptor 2)
- VCAM1 (vascular cell adhesion molecule 1)
- CD180 (CD180 molecule)
- CD4 (CD4 molecule)
- PDE6G (phosphodiesterase 6G)
- SLC9A5 (solute carrier family 9 member A5)
- STAB2 (stabilin 2)
- HMOX1 (heme oxygenase 1)
- CERKL (CERK like autophagy regulator)
- OR2AJ1 (olfactory receptor family 2 subfamily AJ member 1)
- STAB1 (stabilin 1)
- SPIC (Spi-C transcription factor)
- KLRC1 (killer cell lectin like receptor C1)
- LILRA4 (leukocyte immunoglobulin like receptor A4)
- IL10RA (interleukin 10 receptor subunit alpha)
- TMC8 (transmembrane channel like 8)
- CXCL1 (C-X-C motif chemokine ligand 1)
- HLA-DOB (major histocompatibility complex, class II, DO beta)
- C1QC (complement C1q C chain)
- TRAPPC3L (trafficking protein particle complex subunit 3L)
- FCRL3 (Fc receptor like 3)
- FCRL1 (Fc receptor like 1)
- GRAP (GRB2 related adaptor protein)
- NOS3 (nitric oxide synthase 3)
- P2RX5 (purinergic receptor P2X 5)
- LRTM1 (leucine rich repeat transmembrane protein 1)
- EMID1 (EMI domain containing 1)
- TLX1 (T cell leukemia homeobox 1)
- SIGLEC12 (sialic acid binding Ig like lectin 12)
- CABP4 (calcium binding protein 4)
- GAB3 (GRB2 associated binding protein 3)
- BTN3A1 (butyrophilin subfamily 3 member A1)
- BANK1 (B cell scaffold protein with ankyrin repeats 1)
- LILRB1 (leukocyte immunoglobulin like receptor B1)
- CD1C (CD1c molecule)
- CARD9 (caspase recruitment domain family member 9)
- HYAL1 (hyaluronidase 1)
- CCR5 (C-C motif chemokine receptor 5)
- FGD2 (FYVE, RhoGEF and PH domain containing 2)
- CD8A (CD8 subunit alpha)
- EXOC3L1 (exocyst complex component 3 like 1)
- ABI3 (ABI family member 3)
- NPY1R (neuropeptide Y receptor Y1)
- NR5A1 (nuclear receptor subfamily 5 group A member 1)
- BTN3A3 (butyrophilin subfamily 3 member A3)
- TNFRSF13C (TNF receptor superfamily member 13C)
- CD163L1 (CD163 molecule like 1)
- FCRL2 (Fc receptor like 2)
- ITGAD (integrin subunit alpha D)
- PRR5L (proline rich 5 like)
- OR5AK2 (olfactory receptor family 5 subfamily AK member 2)
- CDCP2 (CUB domain containing protein 2)
- TMEM26 (transmembrane protein 26)
- P2RY6 (pyrimidinergic receptor P2Y6)
- RENBP (renin binding protein)
- CD72 (CD72 molecule)
- GDPD5 (glycerophosphodiester phosphodiesterase domain containing 5)
- PDLIM2 (PDZ and LIM domain 2)
- ACKR5 (atypical chemokine receptor 5)
- CSF1R (colony stimulating factor 1 receptor)
- CD19 (CD19 molecule)
- MS4A7 (membrane spanning 4-domains A7)
- TAS1R3 (taste 1 receptor member 3)
- PARP15 (poly(ADP-ribose) polymerase family member 15)
- PDE2A (phosphodiesterase 2A)
- BTN3A2 (butyrophilin subfamily 3 member A2)
- CCM2L (CCM2 like scaffold protein)
- CXCL13 (C-X-C motif chemokine ligand 13)
- CXCR5 (C-X-C motif chemokine receptor 5)
- IRF8 (interferon regulatory factor 8)
- MPEG1 (macrophage expressed 1)
- CXCR6 (C-X-C motif chemokine receptor 6)

Gene list: Spleen Male 50-59
